# IPO13

Organism: Homo sapiens
Source: Enrichr library BioPlex 2017
Set type: proteins that physically interact with the named protein or belong to its complex
Resource: http://bioplex.hms.harvard.edu/

Genes (11):
- ALDH3A2 (aldehyde dehydrogenase 3 family member A2)
- B3GALT2 (beta-1,3-galactosyltransferase 2)
- CHRM3 (cholinergic receptor muscarinic 3)
- HIGD1A (HIG1 hypoxia inducible domain family member 1A)
- NDUFS7 (NADH:ubiquinone oxidoreductase core subunit S7)
- NPY2R (neuropeptide Y receptor Y2)
- OPRM1 (opioid receptor mu 1)
- SIGLECL1 (SIGLEC family like 1)
- SPACA1 (sperm acrosome associated 1)
- ST8SIA1 (ST8 alpha-N-acetyl-neuraminide alpha-2,8-sialyltransferase 1)
- TGOLN2 (trans-golgi network protein 2)
